Organism: Homo sapiens
Source: DGIdb

Targets (12):
- CCL22 (C-C motif chemokine ligand 22): NCI
- CCL21 (C-C motif chemokine ligand 21): NCI
- CCL14 (C-C motif chemokine ligand 14): NCI
- PIK3CG (phosphatidylinositol-4,5-bisphosphate 3-kinase catalytic subunit gamma): NCI
- ITGAL (integrin subunit alpha L): NCI
- RET (ret proto-oncogene): NCI
- CXCR4 (C-X-C motif chemokine receptor 4): NCI
- CEACAM1 (CEA cell adhesion molecule 1): NCI
- CHI3L1 (chitinase 3 like 1): NCI
- PIK3CB (phosphatidylinositol-4,5-bisphosphate 3-kinase catalytic subunit beta): NCI
- CXCR5 (C-X-C motif chemokine receptor 5): NCI
- TNFRSF8 (TNF receptor superfamily member 8): NCI

Compound: RECOMBINANT CHEMOKINE
